axo-dendritic transport
Bos taurus, Gene Ontology annotations

The directed movement of organelles or molecules along microtubules in neuron projections.

Identifier: GO:0008088
Parent terms: is a transport along microtubule
Child terms with annotated genes: axonal transport (35); dendritic transport (7); axo-dendritic protein transport (6)
Aspect: biological process
Evidence codes: IEA electronic annotation

Genes annotated directly (2):
- KIF3B (kinesin family member 3B): involved in, IEA
- SPG11 (SPG11 vesicle trafficking associated, spatacsin): involved in, IEA

Further genes annotated to more specific terms (40):
DTNBP1, BLOC1S3, ARL8B, KIF5C, RAB27B, SPAST, BLOC1S1, KIF5B, NEFL, STAU2, HDAC6, HSPB1, KIF2A, HSBP1, ARL8A, HIF1A, AP3D1, TRIM46, SFPQ, KIF1C, BLOC1S6, KIFAP3, AP3B1, AP3B2, AP3S1,
ACTR10, DLG2, AP3M2, MGARP, DYNC1H1, RAB21, AP3M1, BLOC1S2, TMEM108, ARMCX3, SNAPIN, NETO1, MAP1A, KIF5A, AP3S2
